Gene group: Cytosolic valine-aac transfer rnas (TRNA-C-VAL-AAC)
Species: Drosophila melanogaster
Database: FlyBase gene groups
Identifier: FBgg0000455
Parent terms: subgroup of Cytosolic valine transfer rnas (TRNA-C-VAL)

Members (6):
- tRNA:Val-AAC-2-4 (transfer RNA:Valine-AAC 2-4)
- tRNA:Val-AAC-2-1 (transfer RNA:Valine-AAC 2-1)
- tRNA:Val-AAC-2-2 (transfer RNA:Valine-AAC 2-2)
- tRNA:Val-AAC-1-2 (transfer RNA:Valine-AAC 1-2)
- tRNA:Val-AAC-2-3 (transfer RNA:Valine-AAC 2-3)
- tRNA:Val-AAC-1-1 (transfer RNA:Valine-AAC 1-1)
